Organism: Homo sapiens
Source: Harmonizome dataset TISSUES Text-mining Tissue Protein Expression Evidence Scores
Set type: tissue
Association: protein-tissue associations from automated text-mining of biomedical literature
Measurement: association by text-mining

Genes (57):
NECTIN4, RASSF5, RASSF1, ZEB1, AKR1C4, TP53, TNFRSF10A, SLC22A3, SLC22A2, SPHK1, MIR222, BBC3, SLC22A1, AGER, AKR1A1, TNFSF10, SULT1A4, BIRC5, AKR1C1, SRSF1, EGFR, MBTPS1, TNFRSF10B, SULT1A1, BAX,
FHIT, CASP3, AKT1, ANXA5, CYP2B6, PLA2G2A, HSF1, CYP1A1, RDX, CASP7, MSN, H2AX, CYB5A, CHEK1, UGT1A3, FGF2, CDKN2A, MMP9, DECR1, TBX1, UGT1A7, UGT1A10, UGT1A8, UGT1A5, UGT1A4,
CASP8, CYP1B1, CD46, UGT1A9, AIFM1, CAST, TGFBR2

Set: nci-h358 cell
Human non-small cell lung cancer cell line; established from bronchioalvealoar carcinoma of lung. (BRENDA Tissue and Enzyme Source Ontology, BTO_0002835)
